Organism: Homo sapiens
Source: ChEA3 tissue library, breast
Content: genes co-expressed with the factor in samples of this tissue

Co-expressed genes (300):
ZNF266, AMY2B, NKTR, ZMAT1, IKBKB, AGAP6, SRSF11, PLA2G4B, ANKRD10, FAM156B, RBM6, CCNL2, AGAP4, CCDC57, NPIPB5, WASH3P, ZNF432, ZNF528, TTLL3, NPIPB3, ATP8A2P1, CFAP44, RBM5, CSAD, PHF11,
ECHDC2, RCOR3, ZNF875, CLK1, AP000347.4, PNISR, AC074141.1, GOLGA8B, CCDC40, DMTF1, AHSA2P, ZNF83, AC093838.4, CCDC66, CH17-5A7.1, RNPC3, GSTM2, RP11-231C14.4, CDRT4, FO538757.1, GABBR1, GOLGA2P5, IFT172, LPAR6, ZNF439,
OFD1, CCDC159, YJU2B, ZNF827, AGER, ZSCAN18, STK36, HSF4, ZNF558, ZNF692, PILRB, TNFRSF14, AGAP5, NOSTRIN, NPIPA1, SEC31B, TSPOAP1, APBB3, RSRP1, WASH7P, WASHC1, ZNF763, TRAF5, LUC7L3, NPIPB11,
SAPCD1, ZNF615, ZNF251, ZBTB48, CCDC191, ZNF814, LRRC37A2, ARID4B, RP11-1212A22.4, CEP290, AKAP8L, CTD-2583A14.11, CPT1B, ZNF662, ZNF133, CSPP1, CLASRP, ZNF841, ERCC5, FAM193B, WASH6P, WDR19, ZNF626, RAB4B, CRACR2B,
ARMCX4, NPIPA7, NPIPP1, BAZ2B, CENPT, HDAC6, GTF2IRD2B, TIA1, WASH2P, N4BP2L2, TTC6, MICAL1, ZNF43, SPPL2B, DMAP1, CHKB, PHF1, NISCH, GOLGB1, ADPGK, SHFL, C20orf96, DNHD1, KANSL3, CFAP91,
THBS3, GCC2, PHB1P19, AHI1, PCGF3, STAT6, LINC03124, CAPN8, KDM4B, ZNF862, PIDD1, POLI, LRRC75B, MPV17L, VILL, HEXD, VPS39, NEIL1, KAT2A, AMT, AP1G2, TNFRSF25, PARP6, ANKRD36B, ELMOD3,
MAPK8IP3, NPIPB4, ANKZF1, COLQ, HERC2P9, CLK2, LRRC37A3, PLXNB1, AF011889.5, RBM26, ZNF326, EGFL8, ARRDC2, DRC3, HOOK3, DTX3, TEPSIN, TRPM4, ZNF37BP, ZNF700, SFSWAP, AKR7L, AGAP9, DENND6B, TMEM175,
SREK1, TMEM198B, ARGLU1, TNRC6C, CARD8, SPDYE10, RRP7BP, SLC25A29, MSANTD2, TTC14, SLTM, UPF3A, IDUA, CLEC2D, MS4A14, SULT1A3, PLEKHM1P1, ZNF264, WDR27, GPCPD1, ZNF337, SLC25A28, AC138969.4, DCAF8, RABL2A,
FYRD1, ZNF117, UBA7, LY6G5B, MYO15B, NPHP3, LCAT, SLC35E2B, IQCK, SZT2, ARHGAP8, BOD1L1, D2HGDH, PLA2G6, MIB2, ZNF655, TARBP1, AKAP8, CCDC146, TBC1D3L, ZBED5, N4BP2L1, GOLGA8N, NOD1, MYO1F,
NECAB3, ENOSF1, ANKRD36, CNKSR1, INTS11, PNPLA7, ANKS3, SAP25, CORO6, UBASH3A, HERC2P2, AC074141.3, POLM, MUM1, RGPD6, SLC49A3, NIT1, ARHGEF38, SEMA6C, CRYZL1, PLXDC1, AVIL, EP400P1, RP4-800G7.2, ANKRD36C,
TRMT13, RP11-83A24.1, CCDC24, EVL, TBC1D17, MYL5, CCDC144BP, XAF1, TCF4, ZNF559, ZNF154, MAST2, RP11-34P13.15, MS4A7, PHYHD1, SNRNP70, CROCCP3, AP000347.2, RGL2, PA2G4P4, UACA, MTMR9LP, RBM25, WDR90, PCED1A,
DMPK, LUC7L, FHIP2B, HCLS1, LRRC56, INTS3, NDUFA9P1, ADAMTSL3, PAXBP1, SLFN11, LMBR1L, ADAMTSL2, AKAP17A, ATG4B, ZNF767P, ENGASE, MYCBP2, HOXB3, TUBGCP6, RP11-347C12.1, HEMK1, RP11-274B21.3, SLC25A16, SHC2, NLRP1

Transcription factor: ZNF577 (zinc finger protein 577)
